# PMC9538974-JCB 202111137 TableS3.xlsx-AD16 EX527 Down Genes GO BP-Unnamed 91

Organism: Homo sapiens
Source: Enrichr library Rummagene signatures
Set type: gene sets mined from supplementary tables of open-access papers
Resource: https://rummagene.com/

Labelled down (17):
FBXW8 PGM1 PLAT PCSK5 SOCS3 THBS3 C6 ROM1 THY1 ELOVL3 SRSF6 PPP1R1A PLAUR ID4 PLAU PIK3R3 AAMP

Study: PMC9538974
